Organism: Danio rerio
Source: FishEnrichr library GO Biological Process 2018
Set type: genes annotated to a Gene Ontology biological process

Genes (9):
atg13, atg9a, atg9b, LOC100332293, trappc8, wdr45, wdr45b, wipi1, wipi2

Gene list: protein localization to pre-autophagosomal structure (GO:0034497)
